Organism: Homo sapiens
Source: Harmonizome dataset HMDB Metabolites of Enzymes
Set type: metabolite
Association: protein-metabolite associations by manual literature curation
Measurement: association by literature curation

Genes (34):
- LIPE (lipase E, hormone sensitive type)
- CETP (cholesteryl ester transfer protein)
- PNPLA3 (patatin like domain 3, 1-acylglycerol-3-phosphate O-acyltransferase)
- APOB (apolipoprotein B)
- PLB1 (phospholipase B1)
- PNPLA4 (patatin like domain 4, phospholipase and triacylglycerol lipase)
- CEL (carboxyl ester lipase)
- LIPF (lipase F, gastric type)
- CES1 (carboxylesterase 1)
- APOC3 (apolipoprotein C3)
- MOGAT2 (monoacylglycerol O-acyltransferase 2)
- LIPC (lipase C, hepatic type)
- MOGAT3 (monoacylglycerol O-acyltransferase 3)
- DGAT2 (diacylglycerol O-acyltransferase 2)
- CPT2 (carnitine palmitoyltransferase 2)
- APOA5 (apolipoprotein A5)
- CPT1A (carnitine palmitoyltransferase 1A)
- LPL (lipoprotein lipase)
- MGLL (monoglyceride lipase)
- APOA1 (apolipoprotein A1)
- DGAT1 (diacylglycerol O-acyltransferase 1)
- P4HB (prolyl 4-hydroxylase subunit beta)
- APOA4 (apolipoprotein A4)
- CD36 (CD36 molecule (CD36 blood group))
- CPT1B (carnitine palmitoyltransferase 1B)
- LIPA (lipase A, lysosomal acid type)
- SLC27A1 (solute carrier family 27 member 1)
- PNLIPRP1 (pancreatic lipase related protein 1)
- MOGAT1 (monoacylglycerol O-acyltransferase 1)
- PNLIPRP2 (pancreatic lipase related protein 2 (gene/pseudogene))
- LIPG (lipase G, endothelial type)
- MTTP (microsomal triglyceride transfer protein)
- PNLIP (pancreatic lipase)
- APOE (apolipoprotein E)

Gene set: TG(20:4(5Z,8Z,11Z,14Z)/15:0/20:5(5Z,8Z,11Z,14Z,17Z))
Link: http://www.hmdb.ca/metabolites/HMDB54030
